# response to insulin-like growth factor stimulus

Organism: Homo sapiens
Source: miEAA, miRPathDB GO Biological process mature

microRNAs (1):
hsa-miR-625-3p
